# PDK4 (pyruvate dehydrogenase kinase 4)

Organism: Homo sapiens
Source: KEA3, ARCHS4.coexp library
Content: genes co-expressed with the kinase across public RNA-seq samples

Co-expressed genes (300):
DYNLT3, MYH7, ACAT1, PAM, PGM1, RHOB, SCP2, NEB, TRARG1, UBR3, GPD1L, SYNGR4, CD300LG, SLC30A8, TMEM200A, EPCAM, USP2, MAOB, ABLIM2, MYOM2, FEV, FAP, BTG2, TMEM176B, FAM167A,
PLCXD3, PCSK2, MYZAP, MLXIPL, ITGA7, ENPP2, WNT4, MYPN, MYOZ2, LAMA2, RFX6, PAPSS2, MYF6, FNDC3A, CEP126, PCSK1N, PLAAT3, CFC1B, ADPRHL1, GC, AQP7, PDE3B, MTMR7, ABCA5, RNASE4,
HSPB6, ITM2B, CHGB, KLHL40, SCARB2, MYO18B, PEMT, PPP1R1A, COX7A1, UCN3, PDLIM5, EPB41L4B, GCG, GNAI1, OBSCN, ECHDC2, CACNB2, CIDEC, LDB3, ANXA7, GPD1, TUSC3, CMYA5, XIRP2, TMEM176A,
CASQ2, SVIL, C2CD4A, DNAJC12, ELAPOR1, SCGB2A1, PTPRN, RPH3AL, EDN3, SCG2, MYBPC3, ASAH1, MYBPC1, RHOQ, KLF9, PDE4DIP, ALPK3, BEX1, ARFGEF3, RASD1, LIMCH1, PER2, FYCO1, SLC38A4, TMEM59,
ERO1B, STYXL2, SLC7A2, SMPX, CSRP3, SLC25A4, PPARGC1A, MAFB, A1CF, STBD1, RGS4, SYNPO, GAD2, RIN2, ACVR1C, HEPACAM2, TMT1A, TPD52, PARM1, SSTR3, NEURL1, SCG3, HHATL, USH1C, VLDLR,
MYO3A, FZD4, ABCA8, LPL, TNNC1, CLU, COBLL1, COX6A2, CD46, LMBRD1, MYOT, NRAP, MYL3, FAM3B, MOB1B, HSPB7, SSR4, MLIP, FXYD1, CRY2, PALMD, MAN1A1, TRIM63, RNF128, TTR,
PTPN3, EGR4, SGCG, LRRC2, TTC39A, MB, DUSP26, MYOM1, DUSP3, TM4SF4, CPA1, PTP4A3, PPP1R12B, DES, COQ8A, TXLNB, USP13, CD36, ACACB, MCOLN3, PLIN1, NMRK2, KIAA0319, PAX6, SIK2,
EPHX2, BTNL9, TRIM54, SORBS1, TMOD1, SERTM1, CD99, SLC7A14, NENF, ALDH2, TCAP, ISL1, CPE, PTPRN2, AOX1, PERM1, SCG5, FBXO40, TACC2, ERLN, CFC1, KCNA5, FMO2, GNAS, CPEB4,
FAM47E-STBD1, MAOA, SRL, SAR1B, CYSTM1, ABRA, FABP3, NR4A1, ALDH1A1, GPIHBP1, SIM1, SCGN, CKMT2, CRYBA2, GPR119, GLS, AKAIN1, KLHL41, KCNIP2, RETSAT, ECM2, TMEM236, NEUROD1, SEMA3G, TNNI3,
WFS1, MUC13, QPCT, RCAN2, ADIPOQ, ZNF331, GPX3, GCH1, LYVE1, MYL2, TENT5A, KCTD12, MBOAT4, GHR, KCNJ6, UNC45B, ACTN2, CPQ, FHL1, HSD17B12, ADH1B, SSTR1, TTN, TSPAN2, MTUS1,
GSN, RETREG1, PALLD, ELL2, TMX4, LMCD1, C2CD4B, CKM, RAB3B, KLHL31, RBM24, PPP1R3A, ABCC8, NPNT, SYNM, KCNK16, GDA, MYOM3, HRC, CHRDL1, RIIAD1, SLC7A8, MBNL2, SMIM24, GPAM,
LOXL4, LRP11, HADHB, TNS1, RNASEK, CNTN1, NAA20, CPNE3, F10, XIRP1, AOC3, KCNMB2, CACNA1C, CELA2A, ABCA6, TNS2, RPL3L, ITIH5, ANKRD2, LEP, NR0B1, SYNPO2, CLIC5, SLC16A12, LMOD2
